Set: KIAA0196
Species: Homo sapiens
Database: Harmonizome dataset NURSA Protein-Protein Interactions
Description: KIAA0196. This gene encodes a 134 kDa protein named strumpellin that is predicted to have multiple transmembrane domains and a spectrin-repeat-containing domain. This ubiquitously expressed gene has its highest expression in skeletal muscle. The protein is named for Strumpell disease; a form of hereditary spastic paraplegia (HSP). Spastic paraplegias are a diverse group of disorders in which the autosomal dominant forms are characterized by progressive, lower extremity spasticity caused by axonal degeneration in the terminal portions of the longest descending and ascending corticospinal tracts. More than 30 loci (SPG1-33) have been implicated in hereditary spastic paraplegia diseases. [provided by RefSeq, Aug 2009] (NCBI Entrez Gene Database, 9897)
Link: http://www.ncbi.nlm.nih.gov/gene/9897
Set type: interacting protein
Association: protein-protein associations by co-occurrence of proteins in complexes recovered using IP-MS
Measurement: protein complex by immuno-precipitation followed by mass spectrometry

Genes (1):
WASHC2A
